T cell proliferation involved in immune response
Canis lupus familiaris, Gene Ontology annotations

The expansion of a T cell population by cell division as part of an immune response.

Identifier: GO:0002309
Parent terms: is a T cell activation involved in immune response; is a T cell proliferation
Aspect: biological process
Evidence codes: IEA electronic annotation

Genes annotated directly (1):
- TNFSF18 (TNF superfamily member 18): involved in, IEA
